oxidoreductase activity, acting on the CH-CH group of donors
Mus musculus, Gene Ontology annotations

Catalysis of an oxidation-reduction (redox) reaction in which a CH-CH group acts as a hydrogen or electron donor and reduces a hydrogen or electron acceptor.

Identifier: GO:0016627
Parent terms: is a oxidoreductase activity
Child terms with annotated genes: succinate dehydrogenase activity (4); dihydroorotate dehydrogenase activity (1); oxidoreductase activity, acting on the CH-CH group of donors, NAD or NADP as acceptor (41); oxidoreductase activity, acting on the CH-CH group of donors, oxygen as acceptor (10); oxidoreductase activity, acting on the CH-CH group of donors, quinone or related compound as acceptor (5); steroid dehydrogenase activity, acting on the CH-CH group of donors (4); all-trans-retinol 13,14-reductase activity (1); oxidoreductase activity, acting on the CH-CH group of donors, with a flavin as acceptor (12); protoporphyrinogen oxidase activity (1)
Aspect: molecular function
Evidence codes: IEA electronic annotation; ISO sequence orthology

Genes annotated directly (1):
- Cox15 (cytochrome c oxidase assembly protein 15): enables, IEA; ISO; ISO (part of heme A biosynthetic process; occurs in mitochondrial matrix) PMID:12474143

Genes annotated directly: enables, IEA (24):
Acads, Acadsb, Acox1, Acoxl, Acad9, Acad8, Srd5a1, Dpyd, Acadl, Sdha, Acox3, Acadvl, Gcdh, Dhodh, Ivd, Acad11, Acadm, Srd5a3, Acox2, Tecr, Srd5a2, Tecrl, Acad12, Acad10

Further genes annotated to more specific terms (45):
- Acaa1a (acetyl-Coenzyme A acyltransferase 1A)
- Acaa1b (acetyl-Coenzyme A acyltransferase 1B)
- Akr1b1 (aldo-keto reductase family 1 member B)
- Akr1c12 (aldo-keto reductase family 1, member C12)
- Akr1c13 (aldo-keto reductase family 1, member C13)
- Akr1c14 (aldo-keto reductase family 1, member C14)
- Akr1c18 (aldo-keto reductase family 1, member C18)
- Akr1c19 (aldo-keto reductase family 1, member C19)
- Akr1c20 (aldo-keto reductase family 1, member C20)
- Akr1c21 (aldo-keto reductase family 1, member C21)
- Akr1c6 (aldo-keto reductase family 1, member C6)
- Akr1cl (aldo-keto reductase family 1, member C-like)
- Akr1d1 (aldo-keto reductase family 1, member D1)
- Bdh2 (3-hydroxybutyrate dehydrogenase, type 2)
- Blvra (biliverdin reductase A)
- Blvrb (biliverdin reductase B)
- Cpox (coproporphyrinogen oxidase)
- Crat (carnitine acetyltransferase)
- Cyp2s1 (cytochrome P450, family 2, subfamily s, polypeptide 1)
- Decr1 (2,4-dienoyl CoA reductase 1, mitochondrial)
- Decr2 (2-4-dienoyl-Coenzyme A reductase 2, peroxisomal)
- Dhcr24 (24-dehydrocholesterol reductase)
- Dhcr7 (7-dehydrocholesterol reductase)
- Dhdh (dihydrodiol dehydrogenase)
- Dhrsx (dehydrogenase/reductase X linked)
- Dus1l (dihydrouridine synthase 1 like)
- Dus2 (dihydrouridine synthase 2)
- Dus3l (dihydrouridine synthase 3 like)
- Dus4l (dihydrouridine synthase 4 like)
- Fasn (fatty acid synthase)
- Lbr (lamin B receptor)
- Mecr (mitochondrial trans-2-enoyl-CoA reductase)
- Pecr (peroxisomal trans-2-enoyl-CoA reductase)
- Ppox (protoporphyrinogen oxidase)
- Ptges2 (prostaglandin E synthase 2)
- Ptgr1 (prostaglandin reductase 1)
- Ptgr2 (prostaglandin reductase 2)
- Ptgr3 (prostaglandin reductase 3)
- Retsat (retinol saturase (all trans retinol 13,14 reductase))
- Rsad1 (radical S-adenosyl methionine domain containing 1)
- Sdhb (succinate dehydrogenase complex, subunit B, iron sulfur (Ip))
- Sdhc (succinate dehydrogenase complex, subunit C, integral membrane protein)
- Sdhd (succinate dehydrogenase complex, subunit D, integral membrane protein)
- Tbxas1 (thromboxane A synthase 1, platelet)
- Tm7sf2 (transmembrane 7 superfamily member 2)
